Organism: Homo sapiens
Source: miEAA, miRPathDB GO Molecular function mature

microRNAs (7):
hsa-miR-1233-5p hsa-miR-4481 hsa-miR-4745-5p hsa-miR-6731-5p hsa-miR-6778-5p hsa-miR-6878-5p hsa-miR-8085

microRNA set: cholestenone 5-alpha-reductase activity
